Organism: Mus musculus
Source: miEAA, KEGG mature

microRNAs (53):
- mmu-miR-466a-5p
- mmu-miR-344d-3p
- mmu-miR-344e-3p
- mmu-miR-124-3p
- mmu-miR-674-5p
- mmu-miR-329-3p
- mmu-miR-546
- mmu-miR-297b-3p
- mmu-miR-19b-3p
- mmu-miR-466e-3p
- mmu-miR-24-3p
- mmu-miR-467f
- mmu-miR-466e-5p
- mmu-miR-324-3p
- mmu-miR-493-3p
- mmu-miR-669m-3p
- mmu-miR-96-5p
- mmu-miR-149-5p
- mmu-miR-717
- mmu-miR-186-5p
- mmu-miR-3082-5p
- mmu-miR-3102-3p
- mmu-miR-30e-5p
- mmu-miR-3473d
- mmu-miR-3089-5p
- mmu-miR-3106-5p
- mmu-miR-466l-3p
- mmu-miR-741-3p
- mmu-miR-511-3p
- mmu-miR-362-3p
- mmu-miR-3097-3p
- mmu-miR-1195
- mmu-miR-1187
- mmu-miR-136-5p
- mmu-miR-34b-5p
- mmu-miR-301b-3p
- mmu-miR-297a-5p
- mmu-miR-466i-3p
- mmu-miR-466d-3p
- mmu-miR-203-3p
- mmu-miR-3470a
- mmu-miR-509-5p
- mmu-miR-410-3p
- mmu-miR-467g
- mmu-miR-466n-3p
- mmu-miR-466p-5p
- mmu-miR-1894-5p
- mmu-miR-466f-3p
- mmu-miR-669f-3p
- mmu-miR-466a-3p
- mmu-miR-1306-5p
- mmu-miR-883a-5p
- mmu-miR-1198-5p

microRNA set: Drug metabolism - other enzymes
